Organism: Homo sapiens
Source: KEA3, mentha library
Content: binding partners from mentha

Interacting proteins (32):
APP ATG4A CDK6 DISC1 DNAAF6 FXR1 FXR2 GGA1 GOLGA2 HSPA8 IKZF1 KANK2 KASH5 KRTAP10-9 LRP2BP LZTS2 MCC MDFI MTUS2 PICK1 PIH1D2 RABEP1 SNRNP70 SRPK1 STAMBP
TRIM27 TRIM37 TTF2 ZBTB14 ZBTB43 ZBTB8A ZRANB1

Kinase: CDKL3 (cyclin dependent kinase like 3)
